# maturation of SSU-rRNA from tricistronic rRNA transcript (SSU-rRNA, 5.8S rRNA, LSU-rRNA)

Organism: Homo sapiens
Source: Gene Ontology annotations
Aspect: biological process
Evidence codes: IBA biological aspect of ancestor; IEA electronic annotation; IMP mutant phenotype; ISS sequence or structural similarity

Any process involved in the maturation of a precursor Small SubUnit (SSU) ribosomal RNA (rRNA) molecule into a mature SSU-rRNA molecule from the pre-rRNA molecule originally produced as a tricistronic rRNA transcript that contains the Small Subunit (SSU) rRNA, 5.8S rRNA, and the Large Subunit (LSU) in that order from 5' to 3' along the primary transcript.

Genes annotated directly (5):
- NOP14 (NOP14 nucleolar protein): involved in, ISS
- RPS19 (ribosomal protein S19): involved in, IMP (occurs in hematopoietic stem cell) PMID:16990592; IMP PMID:17053056
- SLX9 (SLX9 ribosome biogenesis factor): involved in, IEA
- UTP4 (UTP4 small subunit processome component): involved in, IEA; IBA
- UTP6 (UTP6 small subunit processome component): involved in, IEA; IBA

Genes annotated directly: involved in, IBA (19):
RPS13 UTP3 TSR1 WDR46 RPS16 BMS1 NOL10 AATF NGDN DCAF13 UTP23 DHX37 TSR2 FCF1 PWP2 WDR43 UTP25 HEATR1 RRP36

Further genes annotated to more specific terms (14):
POP1, NOP9, ABT1, RRS1, PDCD11, KRI1, RPP40, RPS21, NOC4L, TBL3, UTP18, UTP20, RRP9, RCL1

Identifier: GO:0000462
Parent terms: is a maturation of SSU-rRNA
Child terms with annotated genes: endonucleolytic cleavage in ITS1 to separate SSU-rRNA from 5.8S rRNA and LSU-rRNA from tricistronic rRNA transcript (SSU-rRNA, 5.8S rRNA, LSU-rRNA) (12); endonucleolytic cleavage to generate mature 3'-end of SSU-rRNA from (SSU-rRNA, 5.8S rRNA, LSU-rRNA) (1); endonucleolytic cleavage to generate mature 5'-end of SSU-rRNA from (SSU-rRNA, 5.8S rRNA, LSU-rRNA) (7); endonucleolytic cleavage in 5'-ETS of tricistronic rRNA transcript (SSU-rRNA, 5.8S rRNA, LSU-rRNA) (9)
